GO term: proprioception involved in equilibrioception
Species: Mus musculus
Database: Gene Ontology annotations
Description: The series of events contributing to equilibrioception by which an organism senses the position, location, orientation, and movement of the body and its parts. Proprioception plays an important role in the ability of an organism to perceive its orientation with respect to gravity.
Identifier: GO:0051355
Synonyms: equilibrioception by proprioception; perception of orientation with respect to gravity by proprioception
Parent terms: is a proprioception; part of equilibrioception
Aspect: biological process
Evidence codes: IMP mutant phenotype

Genes annotated directly (1):
- Pou4f1 (POU domain, class 4, transcription factor 1): acts upstream of or within, IMP PMID:8876243; IMP PMID:8955272
